Diffuse Large B-Cell Lymphoma
Homo sapiens, Harmonizome dataset DisGeNET Gene-Disease Associations

Malignant lymphoma composed of large B lymphoid cells whose nuclear size can exceed normal macrophage nuclei, or more than twice the size of a normal lymphocyte. The pattern is predominantly diffuse. Most of these lymphomas represent the malignant counterpart of B-lymphocytes at midstage in the process of differentiation.. A non-Hodgkin lymphoma characterized by a diffuse proliferation of predominantly large neoplastic B lymphocytes. It is the most frequently seen type of non-Hodgkin lymphoma, representing 30%-40% of the cases. Morphologic variants include centroblastic lymphoma, immunoblastic lymphoma, and anaplastic lymphoma. Subtypes/entities include T-cell/histiocyte rich large B-cell lymphoma, primary diffuse large B-cell lymphoma of the central nervous system, plasmablastic lymphoma, primary cutaneous diffuse large B-cell lymphoma, leg type, and ALK-positive large B-cell lymphoma. (Experimental Factor Ontology, EFO_0000403)

Link: https://www.disgenet.org/browser/0/1/0/C0079744
Set type: disease
Association: gene-disease associations curated from genetic association studies
Measurement: genetic association by data aggregation from genome-wide association and other genetic association studies

Genes (946):
ABCB1, ABCB6, ABCC1, ABCC2, ABCG2, ABL2, ABO, ACKR3, ACSBG1, ACTB, ACVRL1, ADA, ADAM10, ADGRE2, ADGRE5, AGO2, AHR, AHSA1, AICDA, AIM2, AIMP2, AIP, AKT1, ALB, ALDH1A1,
ALK, AMACR, AMPD1, ANP32B, ANTXR2, ANXA5, APAF1, APC, APCDD1, APP, APRT, ARAP3, ARHGAP24, ARHGEF5, ARHGEF7, ARID1A, ARNT, ARR3, ASCC1, ASCC2, ATF3, ATM, ATN1, ATP7A, ATR,
B2M, BACH2, BAG3, BAG6, BATF, BAX, BCAS2, BCL10, BCL11A, BCL2, BCL2A1, BCL2L1, BCL2L10, BCL2L11, BCL2L2, BCL2L2-PABPN1, BCL3, BCL6, BCL7A, BCLAF1, BCR, BDNF, BGN, BIK, BIRC3,
BIRC5, BLK, BLNK, BMI1, BMP6, BORCS8-MEF2B, BPI, BRAF, BRCA1, BRCA2, BRD2, BRD4, BTG1, BTG2, BTK, BTLA, BTRC, BUB1B, BYSL, C1QA, C1RL, CACNA1C, CALD1, CALR, CAMK1,
CARD11, CARD16, CASP1, CASP3, CASP8, CASP9, CASR, CAT, CCAR1, CCDC86, CCK, CCL13, CCL18, CCL2, CCL22, CCL3, CCL4, CCL5, CCND1, CCND2, CCND3, CCNE1, CCNH, CCNT1, CCR1,
CCR2, CCR7, CCR8, CCT4, CD109, CD14, CD163, CD19, CD22, CD247, CD27, CD274, CD28, CD300A, CD36, CD37, CD38, CD40, CD44, CD47, CD5, CD58, CD59, CD63, CD68,
CD70, CD74, CD79A, CD79B, CD81, CD83, CD86, CD99, CDC20, CDC25C, CDC42BPB, CDC7, CDH1, CDH11, CDH13, CDK1, CDK2, CDK3, CDK4, CDK5, CDK5R1, CDK6, CDK9, CDKN1A, CDKN1B,
CDKN1C, CDKN2A, CDKN2B, CDS1, CEBPA, CES2, CFLAR, CGA, CGB3, CGB5, CGB8, CHEK1, CHEK2, CHGB, CHM, CHRDL1, CIB1, CIB2, CIITA, CKAP2, CKAP4, CLTC, CLU, CMA1, CNOT6L,
CNP, CNRIP1, COL3A1, COMMD1, COPS5, CORO1A, CR2, CRBN, CREBBP, CRK, CRP, CRTC1, CRTC2, CRY1, CSE1L, CSF1R, CSF2, CSF3, CSNK2B, CTLA4, CTNNB1, CUL4B, CUX1, CX3CR1, CXADR,
CXCL10, CXCL12, CXCL13, CXCL16, CXCL8, CXCL9, CXCR4, CXCR5, CXCR6, CYBA, CYP17A1, CYP1A1, CYP24A1, D2HGDH, DAP, DAPK1, DAXX, DCK, DCTN6, DDIT3, DEFB126, DIABLO, DICER1, DNER, DNMT1,
DNMT3A, DNMT3B, DOCK2, DOCK8, DOHH, DPP4, DTX3L, DUSP4, DVL3, E2F1, EAF2, EBI3, EED, EFNA5, EFNB2, EFS, EGF, EGR3, EIF4A1, EIF4A2, EIF4B, EIF4E, EIF4E3, EIF4EBP1, EIF4G3,
ELAVL2, ELF3, ELL3, EML4, ENO2, EP300, EPHA4, EPHB2, EPHX1, EPO, ERCC2, ERCC5, ERG, ERN1, ESR1, ESR2, ETFA, ETS1, ETV5, ETV6, EXOC2, EZH2, EZR, F11R, FABP7,
FADD, FAS, FASN, FBP1, FBXO11, FBXW7, FCGR2A, FCGR3A, FCGR3B, FCRL4, FCRLA, FHIT, FKBP4, FLI1, FLT1, FN1, FOS, FOSB, FOXK1, FOXM1, FOXN3, FOXO1, FOXO4, FOXP1, FOXP2,
FOXP3, FSD1, FSD1L, GABPA, GAPDH, GATA2, GATA3, GBA1, GCLC, GCSAM, GEM, GLI1, GLI2, GLIS2, GLMN, GMCL1, GNA12, GNA13, GORASP1, GOT2, GPI, GPX1, GPX4, GRAP2, GRN,
GSTA1, GSTK1, GSTM1, GSTP1, GSTT1, GTF2H4, GUCA1B, GZMB, H2AX, HAVCR1, HAVCR2, HDAC2, HDAC3, HDAC4, HDAC6, HDAC9, HELLS, HGF, HIC1, HIF1A, HIP1R, HK2, HLA-B, HLA-C, HLA-DQA1,
HLA-DQB1, HLA-DRB1, HLA-G, HLX, HMGA2, HMGB1, HMMR, HMOX1, HNMT, HNRNPK, HPGDS, HSP90AA1, HSPA4, HSPA8, HSPH1, IBTK, ID3, IDH1, IDH2, IDO1, IFI27, IFNA1, IFNA13, IFNB1, IFNG,
IGF1, IGH, IGK, IGL, IKBKB, IKZF1, IL10, IL10RA, IL10RB, IL13, IL17A, IL17D, IL1A, IL1B, IL1RAPL1, IL2, IL21, IL21R, IL22, IL23A, IL24, IL27, IL2RA, IL31RA, IL34,
IL4, IL4R, IL6, IL9, ILDR1, IMMP2L, INPP5D, IRAG2, IRAK1, IRAK4, IRF1, IRF2, IRF4, IRF8, ISG20, ISL1, ITGAM, ITGAX, ITPR1, ITPR2, ITPR3, JAK1, JAK2, JAK3, JCHAIN,
JUN, JUNB, JUND, KALRN, KDM1A, KDM2B, KDM6B, KDR, KDSR, KEAP1, KIF2A, KIR3DL1, KL, KLHDC8B, KLHL1, KLHL6, KMT2A, KMT2B, KMT2D, KRAS, KRT20, LAG3, LAIR1, LAMC2, LAMP1,
LAPTM4B, LBR, LCK, LEF1, LEP, LEPR, LGALS1, LGALS13, LGALS16, LGALS3, LGMN, LIF, LIG4, LMNA, LMNB1, LMO2, LMO3, LOC102723407, LOC102724971, LOC105379528, LPL, LPP, LTA, LY6K, LYN,
LYPD4, LYPD5, MAD2L1, MAD2L2, MAL, MALT1, MAP1LC3B, MAP2K7, MAP3K14, MAP3K20, MAP3K7, MAP4, MAP4K4, MAPK1, MAPK11, MAPK14, MAPK3, MARCHF8, MASP2, MBD2, MBP, MBTPS1, MC1R, MCAT, MCL1,
MCTS1, MDM2, MDM4, MDN1, MEF2B, MELK, MET, METAP2, MFAP1, MGMT, MIB1, MIXL1, MKI67, MKNK1, MKNK2, MLH1, MLLT10, MLXIP, MME, MMEL1, MORC1, MORC4, MPIG6B, MRPL28, MRPL58,
MS4A1, MSH2, MSH3, MSI2, MSN, MST1R, MT-CO2, MTA1, MTA3, MTAP, MTDH, MTHFR, MTOR, MTR, MTRR, MTSS1, MTX1, MUC1, MUM1, MXD1, MXI1, MYC, MYD88, MYDGF, MYLIP,
MZB1, NAPRT, NAPSA, NAT2, NBN, NCAM1, NCOA1, NCOA5, NCOR1, NCOR2, NCR2, NDRG2, NECTIN2, NEDD4L, NEDD8, NEK2, NFATC1, NFATC2, NFE2L1, NFE2L2, NFKB1, NFKB2, NGF, NKX2-1, NKX6-3,
NLRP2, NME1, NODAL, NOL3, NOM1, NOS1, NOS2, NOTCH1, NOTCH2, NOTCH3, NPM1, NPM3, NPR2, NQO1, NR0B2, NR1I3, NR2C2, NR3C1, NR4A1, NR4A3, NRAS, NRF1, NSD1, NT5E, NTRK1,
NUCLEOLIN, NUTM1, NXT1, OAS3, OGT, OPN1LW, OPN1SW, ORAI1, P2RY1, P2RY12, P4HA2, PAG1, PARP1, PARP14, PARP9, PASD1, PASK, PATZ1, PAX5, PCBP4, PCDH10, PCNA, PCYT1A, PDCD1, PDCD1LG2,
PDE4A, PDE4B, PDK1, PDLIM7, PDPK1, PECAM1, PEDS1, PEDS1-UBE2V1, PER2, PER3, PGPEP1, PHB1, PHB2, PHGDH, PIAS2, PICALM, PIK3CA, PIK3CB, PIK3CD, PIK3CG, PIM1, PIM2, PLAGL1, PLCG2, PLG,
PLK1, PLOD2, PMAIP1, PMEL, POLA1, POLD1, POLDIP2, POTEF, POU2AF1, POU2F2, POU5F1, PPA1, PPARGC1B, PPP1R2C, PPP2R5E, PRAME, PRDM1, PRDM11, PRDM2, PRDX3, PRDX4, PRDX6, PRKAA2, PRKAG3, PRKAR1A,
PRKCA, PRKCB, PRMT5, PRRT2, PSIP1, PSMB5, PSMB9, PSMD9, PTEN, PTGS2, PTH, PTMS, PTPA, PTPN1, PTPN13, PTPN2, PTPN6, PTPRC, PTPRD, PTPRJ, PTPRO, PYCARD, RACK1, RAD1, RAD23B,
RAD50, RAD51, RANGAP1, RAPH1, RARA, RASGEF1A, RASGRP4, RASSF1, RBCK1, RBL1, RCOR1, RDX, REL, RELA, RELB, RFC1, RFXANK, RGS1, RHOA, RHOH, RIPK1, RIPK4, RMDN1, RMDN2, RMDN3,
RNASEL, RNF19A, RNF34, ROR1, RPE65, RPL23, RPS20, RPS6, RPS6KA1, RPS6KA2, RPS6KA3, RPS6KB1, RREB1, RTEL1, RUNX3, S100A8, S1PR1, S1PR2, SART3, SCT, SDC1, SEC31A, SELL, SELPLG, SERPINA9,
SERPINB2, SERPING1, SET, SETD2, SGK1, SGSM3, SH2D1A, SH3BP5, SIAH1, SIK2, SIRT1, SIRT3, SKP2, SLAMF7, SLC16A1, SLC16A3, SLC16A4, SLC19A1, SLC22A2, SLC27A1, SLC5A7, SLC7A4, SLC8A1, SLCO6A1, SLIT2,
SLPI, SMAD1, SMAD5, SMARCA4, SMC1A, SMO, SMUG1, SMURF2, SNAP25, SND1, SOAT1, SOCS1, SOCS3, SOD2, SOD3, SOX11, SOX2, SPARC, SPART, SPEN, SPG7, SPHK1, SPI1, SPIB, SPN,
SPOP, SPP1, SPRR1A, SRM, SSBP2, STAT1, STAT3, STAT5A, STAT5B, STAT6, STIM1, STS, SUB1, SYBU, SYCE1L, SYK, SYN2, SYT1, TAP2, TAT, TBC1D9, TCF4, TCF7, TCL1A, TCL1B,
TES, TET2, TFF3, TGFB1, TGFBR1, THOP1, TICAM2, TIMELESS, TLE1, TLR1, TLR9, TLX1, TMED7, TMED7-TICAM2, TMSB4X, TNF, TNFAIP3, TNFRSF10B, TNFRSF13C, TNFRSF14, TNFRSF1B, TNFRSF6B, TNFRSF8, TNFRSF9, TNFSF10,
TNFSF13, TNFSF13B, TNIP1, TNPO2, TOP1, TOP2A, TP53, TP53BP1, TP53BP2, TP63, TP73, TPM3, TPT1, TPX2, TRA, TRAF3, TRAF5, TRAF6, TRB, TRG, TRIM13, TRPM4, TSPAN33, TSPO, TUG1,
TXN, TXNIP, TYMS, UBA52, UBE2N, UBE2V1, UBR1, UCHL1, UCHL5, UCN, UGCG, UHMK1, UMOD, USP11, USP14, USP34, USP9X, UVRAG, VAV1, VEGFA, VIM, VPREB3, VSIG4, VTCN1, WARS1,
WARS2, WEE1, WIF1, WNK1, WRN, WTAP, XBP1, XCR1, XIAP, XPO1, XRCC1, XRCC6, YAP1, YY1, ZACN, ZAP70, ZBTB17, ZC3H12D, ZEB1, ZNF134, ZNRD2
